Organism: Homo sapiens
Source: Comparative Toxicogenomics Database

Marker or mechanism genes (6):
- PPP2R5C (protein phosphatase 2 regulatory subunit B'gamma): PMID 25772433
- KIF11 (kinesin family member 11): PMID 17974955
- CKAP5 (cytoskeleton associated protein 5): PMID 24976383
- LXN (latexin): PMID 25341047
- AURKA (aurora kinase A): PMID 24976383
- RPS3 (ribosomal protein S3): PMID 25341047

Therapeutic target genes (2):
- PPP2R2A (protein phosphatase 2 regulatory subunit Balpha): PMID 25772433
- PPP2R5E (protein phosphatase 2 regulatory subunit B'epsilon): PMID 25772433

Disease: Chromosomal Instability
Identifier: MESH:D043171
